Organism: Rattus norvegicus
Source: Gene Ontology annotations
Aspect: biological process
Evidence codes: IEP expression pattern

Genes annotated directly (4):
- Edn1 (endothelin 1): involved in, IEP PMID:16947426
- Hmgcs2 (3-hydroxy-3-methylglutaryl-CoA synthase 2): involved in, IEP PMID:11517196
- Plcd1 (phospholipase C, delta 1): involved in, IEP PMID:11517196
- Yy1 (YY1 transcription factor): involved in, IEP PMID:11861536

GO term: response to prostaglandin F
Any process that results in a change in state or activity of a cell or an organism (in terms of movement, secretion, enzyme production, gene expression, etc.) as a result of a prostagladin F stimulus.
Identifier: GO:0034696
Synonyms: response to prostaglandin F stimulus
Parent terms: is a response to prostaglandin
